vas deferens (part 2 of 3)
Sus scrofa, TISSUES (Jensen lab), experiments channel; confidence from 1 to 5

A spermatic duct especially of a higher vertebrate that in the human male is a thick-walled tube about two feet (0.61 meters) long that begins at and is continuous with the tail of the epididymis and eventually joins the duct of the seminal vesicle to form the ejaculatory duct.

Identifier: BTO:0001427
Parent terms: is a internal male genital organ
Aspect: BrendaTissueOBO

Genes annotated directly: confidence 0, Array, continued:
TEDC2 EYA2 TRMT9B EXPH5 FRG1 C12orf49 TTC9B HMGN3 LOC100523835 NUP107 IL1B GAL3ST4 FERMT1 MEDAG EMID1 PRDM12 A0A286ZW56_PIG UPP1 DNAJC17 MED10 CNDP2 GRIA1 MIR105-2 DCBLD2 AK2
EAPP FGFR3 ADAMTS4 TRAPPC13 ZNF687 HCRT SOCS7 LYN EEF2KMT CHADL FIGLA IZUMO2 GALNT18 LOC100624226 ABCG8 NLRC3 HHIPL1 SYNGR3 EVI2B ATIC GMPR CD248 KCNG2 SLC35A3 ADAP1
CTNNBL1 CLCN5 BID OSGEPL1 CUL4B GJD4 S100A14 UPF2 AQP4 HAPLN3 ZNF777 TCP11L2 ART1 DOP1B PRPF31 ALOX15B TRIM4 ORC5 ZSWIM8 REPIN1 FRS3 UBE2L6 PCMT1 HSPA14 SNUPN
CHM VSX2 RTTN UIMC1 ZNF582 ADAP2 DNTTIP1 MAPDA LOC100521825 RNF115 GCC2 TMEM26 KLHL35 OTOP3 FAM114A2 NAA16 CNTNAP1 TINF2 SETDB1 USP47 ACSF2 AATF COMMD8 PEF1 FAM185A
CYREN WDR35 FRMPD2 MTHFD1L TFRC SRM TMEM129 CCL4 ALKBH4 ANAPC5 TAF5 SLC4A1AP SH2D7 WFDC8 IL11RA XRCC6 GTPBP10 LIPM LMLN LRP3 GGA3 BEX5 TMEM40 SEC13 SLC35F2
ISG20L2 UTP18 DOCK10 SLC25A47 SCML2 DNAJC15 RNF182 SPICE1 CCDC71 ZNF205 SIRT5 METTL1 CACNB3 P3H4 FTH1 PGM2 SHISA2 POLR3B COL8A2 LY6H MRM1 MYCL SPRY4 DHTKD1 LDLRAD3
KCNB1 TRMT13 CSPP1 LOC100155759 ABCF1 L3MBTL2 DOLK LOC100523310 PYROXD2 CUL2 ZNF684 GMPS KRTCAP3 CDH7 NUDCD3 DIP2B CHAD CES1 SNX2 SEC22A TMEM270 RTN4IP1 LPIN1 FMN2 LNX2
TCEAL1 TRIM68 RNF121 ADCK1 C5H22orf23 UFSP2 MACO1 SFI1 TACC3 PPIL1 ARHGEF15 TTF2 RSAD1 MINDY3 RPAP3 GTF3C3 TMEM106A CCDC69 AP4E1 TIPE3 CDH18 LOC100154405 BCL2L13 KCNK6 MX2
VRK3 FAM78A KLHL13 CELF6 SYT13 THAP7 MIR30D STIM2 FAM3A STX1A ANKMY2 MCRS1 MTG1 ARHGAP27 SCRT1 PFKFB1 RLF ZNF689 ENGASE DDX4 HAVCR1 CIDEA TEX2 SFTPC LOC100517524
GON4L TESK2 IPO8 LOC100153240 NPHP1 RRN3 TAF3 AP5S1 WHAMM MAIP1 NTN3 GRIP2 FOXM1 CYTL1 EXD2 ADPRS DHCR7 BICD2 BCORL1 UBQLN3 VIPR2 LRIT1 MIRLET7A-1 RARG WDR3
CCDC88A GPRC6A RIPPLY1 ISOC2 ZNF536 IFI35 ACTA1 UNC80 TERF1 CDH2 DIPK1C TRIB1 TGFB3 CHST12 SUN1 MIDEAS DDX23 TSPAN13 SEMA3F FAM193A CELSR3 NECTIN1 C15H2orf69 HDAC10 SNX25
STK10 HSD11B1L VPS11 PDGFB ASB8 PARS2 TBC1D14 LDLRAD4 PRPF4 RBM17 RASA3 CHODL NDUFA8 SMC1A RAB34 MTMR4 NKX6-1 RWDD2A CIAPIN1 BTC CDK15 XIRP2 LRFN2 RHOD DNAJC12
REG4 GDAP2 NDUFA10 MIR1285 F1SER8_PIG PTPRJ TMEM255B EFNA5 CGRRF1 DGKE KCTD11 PLEKHM2 PIGZ CX3CR1 ZNF185 ZNF674 OIT3 LOC100154979 LOC100513415 CAMKK1 NUDT1 ELAVL3 CDCP1 EARS2 GFRA4
ARHGEF7 LOC100154757 CASP9 SYMPK MTOR TXNL4A CCDC17 DPF1 RPS11 CNTN3 A0A5G2QE41_PIG FZD6 ATOSB KHNYN MAST2 LFNG ERN1 TNPO2 RNASEH1 RNPEPL1 RINL SLC35B1 FBXO3 SP6 KDM8
SYTL5 ULK2 KCNH2 UBXN2A HNMT NRCAM STK32A IL18R1 N4BP2 FNDC5 CRYBG1 PCNX2 WDR90 GFM1 PYROXD1 RNF151 MED8 RPRD1A CLCF1 LCORL TMEM158 GAN FLT3 NECTIN4 AVPI1
ZNF641 STIL ENPP5 LOC100520042 GALP PEX14 KLK1 TCFL5 CUX1 QRFP ANKRD29 RFTN1 IFT22 TDRKH CD19 CELF1 SLC39A8 WDR27 MFAP3L ADARB1 OTUD6B PHLPP2 PRKAA2 ABTB1 GSKIP
MAGEL2 TCTN2 CNPY2 KCTD7 CTDP1 F1SF13_PIG DHRS13 UFC1 MAU2 IZUMO1 ARRDC3 CARHSP1 GIGYF2 PDGFA MRAP2 PCGF6 ANGPT1 PARD6B USP1 CXCR4 CLDN7 MDGA1 HTT LRRC8B CRELD2
APBB1 ALDH5A1 NFE2 SIX2 MDFIC LPCAT1 CEP41 C9orf72 ACTL6A KLHDC7A CBR4 MOB3C MED25 EML2 PNPLA1 ZNF451 ZNF648 TMEM62 DNAL1 CDK3 TRMT2B PRKCG GTF2H3 FIS1 RXRG
PIM1 PPP2R5A CYP2W1 CACNG1 RIPK1 RASSF1 APOOL NOC4L GRID1 WASF3 CNKSR3 NNT CYBC1 PALM2AKAP2 ACP3 DBNL GSTK1 UCK1 PIN1 VPS52 GTF3C1 KCNG4 NHSL3 CCDC188 DFFB
NOB1 CELA2 WIPI2 EBP TMEM108 KPNA7 CNR2 COL4A4 SLC35D3 MIR98 PDK2 PCYT1B TMEM132B RAP1GAP TAF11 MAN2C1 MID1IP1 PAK1IP1 RAB11FIP5 PWP1 SEMA7A AGAP3 PIGV MDFI LOC100520342
MRPL12 TLL1 I3LFU3_PIG LRRC63 C11orf1 STEAP3 MIR99A PGP LOC102158088 HEPH LOXL4 ING2 REM1 EIF4E2 CXXC1 TUBGCP4 ABHD17C LOC100627167 DSE LOC100151922 DCAF13 SMARCD2 TM4SF18 CAPG TTBK2
TRAF3IP2 MMP1 RSAD2 NUP35 RRH NKX1-2 FEZ2 PIF1 LOC100524737 HOXD1 MAT2B SH3BP5L PRICKLE3 SNED1 STARD10 PFKFB4 GPHN PAQR3 LOC100156062 BEST1 ARL10 HMGA2 MRPS11 PALS1 LMNB2
THAP3 CDH6 FA2H UBE2B MIR95 CRYGN PLCB2 ZER1 TBCCD1 THYN1 COL9A2 DUSP13B ZMAT3 PARVG A0A5G2QIM0_PIG ADAT1 RNF144B ANKRD22 NIPAL3 GPR63 MRPL19 P2RX1 ARHGAP1 KCNC3 CDC34
LMX1B NKX3-1 GC NPRL3 S100A2 MERTK MDK CCNJL LSM3 LETM2 UNC13B AP3M2 TCEANC2 KRT72 RCHY1 TARBP2 PIP4K2C FOXF2 LAPTM5 MAP3K8 IL34 FBXO22 MFAP3 ADCY4 SLC35H1
SIRT1 TEX14 LOC110258217 TRAF3 SETD1B SCAND1 ARMC7 SEMA3G CFAP20 PITX2 BMS1 GOPC ETV3 C9 COL27A1 HS3ST3A1 ZNF438 DPF2 WDHD1 ARL4D GFER PPP2R3A SLC38A10 F1RI37_PIG POLR1H
STK40 FXR2 LINS1 TTC7A KDM1B PTCHD1 C12orf29 TOR2A RTCA MGAT3 RNF122 USP36 CHD7 GPR183 RASSF10 GMCL1 LOC100739490 TFPI NOP2 GPR176 P2RX6 ITGB1BP2 TSR2 CFAP97 LOC100517129
SLCO5A1 ODAD4 RAB11FIP4 ACSM5 TRAPPC11 CDR2L HSD17B1 TAGAP EGR3 GPR75 PSMC2 CD8A UBE2D4 QRFPR PIK3IP1 TRIM14 CADPS2 DPH5 EXOG TBC1D22B PAICS MYBPC2 SUPT3H OTC COL15A1
LZTR1 ZCRB1 EIF2AK2 GADD45G CCDC22 LHFPL7 LPCAT2 PPEF1 TTC23 RFX5 ZNF81 PJA1 WNT5B LOC110255374 GRHL2 XRRA1 GGH ZNF250 INTS7 LOC100736710 SMPD2 SLC7A10 TGS1 KIF27 ABCG1
CSMD2 SELENOK NSMCE4A ESRRB TKT ZNF182 OR10A4 BFSP1 PRKAB1 TET3 FFAR4 RIMS4 MOB4 LUC7L SLC14A1 CDH16 P2RY1 LOC110258722 KCNA3 GARIN5A CLDN14 ELAPOR2 PHTF1 AURKB METTL21A
LOC100513868 HOXA3 UBE2V1 CHDH METRN EFS LOC100524388 ABCB6 GPRC5C TPM4 OXSM VPS33A KIAA0513 WDR12 ITIH2 ENOSF1 VAMP2 TGFB1 TBCK ALDH16A1 MRPL10 STC2 RNF167 CCR10 WDR76
REEP6 ACADS RANBP6 KMT5A NDUFAF5 MAN2B2 IMP4 TIAM1 MRPL35 COL19A1 IL25 PCGF1 EDEM2 KIAA1958 TBX19 LRRCC1 TLCD3B AOC1 CEBPA ORC1 RFLNB ZBTB48 CD300LG LOC100514860 NSRP1
ZFYVE27 GPT

Genes annotated directly: confidence 1, Array (4178):
RETREG2, MDN1, UQCRC2, DKC1, ST7, LOC100519473, UBXN1, PRDM4, AGO2, C7orf25, CD4, LOC102166678, CACNG8, HPSE2, PANK4, NHEJ1, BRD10, ENHO, ING4, RAB36, RNFT2, KAT14, VSIR, PI4KB, EDRF1,
LOC110259080, SETD7, UBFD1, MIR130B, SMAD9, NIN, ARHGEF2, RUNX1T1, FKBP15, LRRC40, FPGS, PRP4K, FUNDC2, TUBB1, UBL5, SLC7A2, MORN4, CD83, NME4, PRMT2, NTN1, RNF150, ARL1, NUP133, MIR342,
XKR4, IL17D, FSCN1, KIF3C, RHOA, LRCH4, KIAA1549, F1S7L1_PIG, TTLL10, LRCH1, PPIL4, PHKA2, GGCX, RSPRY1, EPC1, EGFL8, CCNG2, GOSR2, HADHB, GALR3, TENM3, CTNS, CES3, ADD1, PGAM5,
AASDH, ZMAT1, KLHL5, COPB2, PLP1, SLPI, RPE, SLC30A6, IHH, LAMB1, SLC25A29, RPRD1B, MTHFR, NXT2, GFPT1, ERLIN2, INPP5J, GAS6, PSEN1, PTPRD, TBC1D8B, MFGE8, IRF9, CCL5, HMGXB4,
HCCS, TMEM70, GUCY1B1, RC3H1, DACT2, EPHB4, ZFYVE21, C6H19orf33, ssc-miR-296-5p, RCOR1, MECOM, GNA12, MIR124A-2, UBE4A, PES1, UPB1, SALL2, RNF139, THAP4, TPRA1, ATP13A3, WASF2, NMNAT2, RANBP1, DOC2A,
RPS19, OBSL1, SCAF11, PLEKHA3, BIN1, TXNL1, SLCO2A1, H2AC20, HP1BP3, OR51E1, FH, AGTR1, ACSS1, MICU1, USF3, POPDC3, ZFYVE9, ANKRD16, RELN, CDK2AP1, VSIG10, SIK3, ADAMTSL4, TRMT6, GLT8D2,
GHRHR, MAP2, KCNK1, UQCRFS1, WNT9B, MIR149, ZSCAN26, MRPL3, WT1, CABIN1, IAH1, EEFSEC, K7GKB8_PIG, ELL, DNAJB4, TTC3, NOX4, VKORC1L1, PRKCE, PPP1R12B, PRCC, CNOT2, CLDN5, ATP23, EMC10,
RIF1, PERM1, LAMTOR1, HIGD2A, MARK4, PRKAB2, NSL1, DYRK1B, ANAPC1, THOC2, NCOR2, DPP8, C6orf89, SYT9, WDFY3, NAA60, ADRA2A, TLE1, SNRNP40, LOC102167001, ZNF217, PDGFRL, MCAT, PSMD7, CHIC2,
SZT2, OR13G1, RPS6KC1, ANK1, NR2C2AP, ACOX1, KCTD3, EPHX1, CNIH1, GATA6, DLG1, CALCRL, PPP6C, PHB1, TSPO, RUVBL1, FBXO8, CYP3A22, ZCCHC14, CEP89, LOC100152710, TSC1, ZCCHC17, ZNF618, WDR25,
DNAJA4, LZTS1, CLCN3, AGPAT2, ZNF462, ZEB1, ALG3, MAN1A1, JPT2, ATAD1, NCKAP1, GGT7, SMCP, A0A287B5Q2_PIG, ARG2, GYPC, NUMA1, SLC7A9, XPNPEP1, MAD2L1BP, IGFBP6, SMPD4, TCEANC, CRTC2, CCPG1,
GID8, TYSND1, KCNIP1, NDUFA3, EPRS1, RNF11, EEF1D, TBC1D19, FANK1, TRAF5, PDZD8, FAF1, NUP153, ITGA3, NME1, PPP1R12C, CCT2, SFT2D1, ADAMTS2, C1QL4, ST6GAL1, DNAJC10, ITGA10, DIAPH2, NTAN1,
CDC25B, FBXL3, CDK5RAP2, NR3C1, SLMAP, PRRG1, SGPL1, SMAP2, VAC14, LRRC47, PRRT3, KERA, STAG2, RPL35, AMFR, PTRH1, COL21A1, TMOD2, PRORP, ECM1, CDK9, TM6SF1, PANK3, RHOQ, SVEP1,
LOC100622590, ZNF644, PLOD3, ACADSB, ATP1B3, AGAP2, DCAKD, ZBTB38, ssc-miR-2366, DNAJA2, CLDN1, MCUR1, ACVR2B, VPS39, UBD, RBL2, TRMT2A, KAT6B, WDR19, ARFGEF1, BRIX1, F6Q3U4_PIG, PUM3, XPO1, PDSS2,
NOL11, LSM1, GLCE, ZNF75D, MAP3K1, CEP95, ADAMTS12, SOD3, MRC1, FCSK, RASSF8, KLF4, KLHL22, NES, NFKBIL1, CFL2, AR, MDM4, PGAM1, TMEM209, XDH, NSF, GPANK1, RBSN, TMEM260,
ARID5B, SPCS3, NUBP1, CNPY3, DAAM2, ADAM7, BTG1, CNNM2, CHGA, ATG3, RNGTT, CGNL1, I3L9Z6_PIG, PTGES2, TDG, CACNG4, CAPN5, AGO4, ARSL, ARMCX2, SRSF6, AQP5, DSPP, SPOCK3, NID2,
KDM7A, ZC3HAV1, F1RIK6_PIG, DNM3, PANK2, FBLN2, CPLANE1, MYO18B, RRP15, ASPH, DDX50, TNRC6A, CLSTN1, GLCCI1, FOXJ3, MTR, RERG, CDC26, LIMS2, PIP5K1A, BACH1, SHANK1, RABEP1, EMG1, POC1B,
SIGIRR, GFRA1, NTN4, DESI1, CDK12, FGF23, TTL, HSPE1, RAB6A, NOVA1, CD34, PARM1, NDUFS6, PTPN9, TXNDC5, WHR1, HYI, KCNN4, CSTF1, LOC100153366, CRADD, LAMP1, RFX3, ITGBL1, PDE9A,
MIR7-2, ELF4, MTMR2, DIO2, C20orf194, LOC100517649, DERL1, DOCK7, RTL6, BLOC1S1, PCNX4, INTS14, LIMD1, PDP1, TAX1BP3, AP2B1, AZIN2, AIG1, CEP85L, ZXDC, LIN7C, DLGAP2, NIF3L1, TMEM41A, CTDSPL,
IRF2, ZNF565, NUS1, MPPE1, F1STV2_PIG, EGLN3, SHQ1, RPS25, HMGCS1, NDUFB2, SCN7A, GLIPR1, PPFIBP1, CCDC43, PELI2, TXN2, GRAMD2A, SSPN, F1RXG7_PIG, CACHD1, REPS1, PROX1, FGD5, TANC2, C2orf76,
TRIO, ARGLU1, VMP1, TMA7, FNDC4, NT5C2, GBA2, EMX2, NOL4L, PRKD3, SLC25A44, GFRA2, GPAT4, SERBP1, FCN1, ATP11C, C3, SAP130, ANAPC16, MPP7, EIF1, CD99L2, PIGT, TINAGL1, FAM168A,
CPNE1, DEF8, INPP5A, MMP23, MTCH1, HOXD8, SMOC1, GALK2, NDUFB9, VPS72, CIB1, IPO13, CD302, SLC71A1, ATP6V0D1, TOR1AIP1, NOL3, XK, SUPT20H, NOP58, ANKRD34C, SEC11A, KIZ, DAG1, RAB27B,
EPHB3, COG8, PRKCH, TRADD, ZKSCAN8, ATG9B, RPAP2, ANAPC2, SLC45A3, EMSY, PPP1R9A, CHST3, WDR59, ZNF521, USP4, ZMIZ2, RNF114, SRP9, TLR2, RPS6KA5, SCAF8, SEC61A1, BICC1, C16orf72, DDX21,
GNPTAB, INF2, COX5B, LOC102164547, TUB, FASTKD4, MLF2, RCN2, ARHGAP36, ANKRD28, NME7, SMARCAL1, GPX7, OTUD4, CNOT1, RMDN1, ZMYND8, SC5D, MIR27A, FBXL5, SFXN4, LOC100512195, GPRIN1, ZNF445, ADAM12,
MKNK1, GIT2, PARN, NREP, DCTN1, PCYOX1, MIR383, GPAM, ATP6V1B2, FKBP5, ZYG11B, ALAS1, MDM2, NLK, SCARB1, LOC100515534, TMEM37, OGDH, SLC11A1, BCL6B, SERPINB1, MYSM1, HECTD1, C5orf24, TMBIM4,
FOXRED2, SLC41A1, MAP3K12, NOM1, PCBD1, AGAP1, RPA3, MTMR7, TMEM184C, LOC100154323, SLC4A7, PTPN12, MEOX2, ITGB5, ZNF703, KAT7, CYP21A1, IRAK4, MIR23A, RASGEF1A, BLTP3A, IDH3G, ATP8A1, PLXNC1, XPC,
TPPP3, VIPR1, SNX19, TCN2, GFAP, TM4SF20, SLC25A12, NUP50, MTHFD1, RALY, PER1, STAM, LOC100153340, ATP10D, MARF1, SRSF7, CTF1, NAGA, RARA, NPR1, XPOT, ARMC9, HSD17B4, GREB1L, SHTN1,
SYTL2, SHC1, DOCK9, CINP, MKKS, SLC8B1, CRYZL1, ASAP2, FRMD4B, PPCS, LCAT, ALDH1A3, PERP, MAP4K3, CDYL, SPO11, MANBAL, CDK8, LMNA, CDC42BPB, PSKH1, ABHD4, UPK2, EPS8, RORA,
PUS1, DPAGT1, SLC25A24, BST1, ROR1, ZFAND3, RIC3, HNRNPC, CD36, CUL7, DCAF8, PLK2, NGLY1, K7GSB8_PIG, PLIN1, LSMEM2, GPR107, TERF2, SNORC, NHSL2, FAM204A, CASP3, ENTREP1, HDAC2, PODXL,
OLFM1, SCRN2, CD2, NLRP12, COG6, UTP4, PRKAG1, GNAI1, GALT, PCSK4, MMUT, SPTLC2, TC2N, ZDHHC17, ATAD2B, RUBCN, ssc-miR-92a, RB1, MICAL2, XIAP, CD3D, FUCA1, MYNN, PLD1, ZNF827,
MED15, LRRC27, SLC25A35, PSME2, GRK5, PIGC, SGCA, GPR180, GPX8, NUP210, COL2A1, TBC1D23, IL17RA, LYPLA1, CNOT6L, DDHD1, A0A287B6P1_PIG, DIABLO, WDR7, CEP192, SCML1, HMGB1, MIR210, MADCAM1, MON2,
ANKRD11, ATP5F1A, OSTM1, NKAPD1, CACNB2, SAMD4B, LRRFIP1, PPP2R2A, MCCC2, MIR182, ADGRG1, STAM2, TRPC1, RGS16, GNG10, FOXO4, SSBP4, ZFC3H1, VAMP4, HDGF, PITPNM2, MORF4L2, SLC39A1, PRKAG2, CCT3,
ESS2, OXCT1, ZBTB11, CDKN2A, TIMM50, DCAF6, CLPTM1, ACTR8, CARF, CCL21, TAP1, SCAMP2, MXD1, UBE2A, FAXDC2, LOC100624152, BNC2, CPSF6, ENTPD7, OGFRL1, AIFM2, ITSN1, ECRG4, COL4A6, ACP5,
SCAF4, TWF2, BRK1, USP30, DOCK5, KLF8, GEM, FGFR1OP2, RPL21, LARP4B, PDPK1, CD53, JMY, ARHGAP24, PHF2, SLC16A5, SUCLG1, ABHD14A, ADAMTS9, ACVR1, STX16-NPEPL1, CUX2, FLVCR1, KLHL9, GYS1,
VSTM4, TUSC3, NFXL1, CDK19, ORAI3, H2AZ1, COPS5, DKK2, PTPN21, TNRC6B, IL4R, ST6GAL2, SH3RF1, SS18L2, SP3, ADAM19, CAND1, FOS, PDCD4, PREP, PGRMC1, MOB1B, TLK1, ATP6V1E1, TBC1D13,
MAPKAPK3, CSPG4, SMU1, SQOR, LOC100524431, COA4, WTAP, APOE, MIR935, CYTH1, KDELR3, TCERG1, RSRC2, FOXN4, CNOT4, APLP1, ETFA, PSMD12, CUL3, ABCA6, EMCN, PLAT, IFT43, RHBDF1, PABIR2,
HCFC1R1, EDC4, GNAI3, RTF1, PEAR1, WDR86, LOC100515837, TG, TTC24, SLC35F6, ITGA5, POLR1D, STAU1, GLYCTK, NUDT7, MYBL1, PENK, RHOH, AUH, WDR4, RPS7, LACC1, KALRN, SCMH1, GOLM2,
ATP6V0A4, TAOK2, F8A1, CAMK2D, GLB1L, LRRC32, MAPK10, SMARCC2, SETD2, GPRASP3, SERINC3, F2RL2, OLFML3, BFAR, DACT1, PKD2, LRATD2, LRRIQ4, NSDHL, OGT, MFSD6, CTDSP2, RUNX3, CDS1, ZNF384,
TM9SF2, WASHC4, BAZ2A, CTIF, CC2D2A, TPP2, RCAN1, CITED1, IFT88, ADAM9, SLC29A1, ANGPTL2, SYNE2, CHCHD3, CLIP3, SLC30A4, CASC3, YWHAG, MBD5, CREBZF, S1PR3, NACC1, RETSAT, CHD6, TDRD3,
F1SCQ0_PIG, LOC110257159, ZNF239, EPHA4, PRKAR2B, ABCB9, TADA3, RALGDS, PIK3R5, BRD7, IFT122, CCNK, MTFR1L, SH3BP2, PWWP3B, PHLPP1, VDAC2, EXOSC6, POLH, HEATR5A, PLAGL1, CDC5L, STOX2, DIPK1B, MYEF2,
MIR107, CEP350, SMYD2, EPC2, SYNPO2L, IKZF4, SLIRP, HSD17B10, PRPF39, EXOC6B, GK, SEC22C, SYNM, NXF1, SNX3, CD1D, TMX4, MRPL38, NUP98, TMEM41B, GLRX5, SNX27, LYZL6, SYNDIG1, FKBP14,
FEN1, AGK, JCHAIN, KCNE1, MTUS1, PEBP4, WDR55, USP2, TRIM39, ZMPSTE24, STUB1, HLF, PPARGC1A, RBMS2, RFC3, RIOK3, DHX37, YPEL1, DPCD, MIR320, PLPBP, COL4A5, LHB-2, ATP5PO, NCSTN,
SRSF2, AKTIP, TP23, KCNC2, RFX1, SYPL1, NCBP3, DCAF17, CLTC, CYFIP2, PARG, POLR2B, LRRC41, NSD2, CRYBB3, KDM2A, WRN, CWF19L1, RPLP1, UBALD2, OTOS, LRRC20, TAF1, ZNF518B, RFLNA,
FYRD1, VTI1A, NCOA5, BSDC1, PLXNA1, CXCL16, KATNA1, ITPR3, FBXW4, EIF4E3, SLC38A12, NCAM1, FZD5, UBXN2B, WDR13, ACE, SERPINE2, C1QTNF7, USO1, LIN54, K7GNK3_PIG, CP, MYO10, COPS8, LEPROT,
ANGEL1, MTREX, LRTM2, INO80D, KRT8, ADAMTSL3, PYGL, LUZP1, FBXO28, COQ10B, GNB2, SET, TFAM, LDB1, NCOA2, ELF1, TSPYL1, IPO11, TMCO1, UBE2Q1, TRAK1, KLHDC7B, CZIB, NMD3, CFI,
CNOT8, F1RW79_PIG, UBXN4, MYO1E, ERAL1, MLLT10, DAB1, HS6ST2, FCF1, MTMR9, PLXNA4, HEXA, POLD3, HAND2, CDH22, ADGRA3, THBD, CH25H, ABTB3, POM121C, MIEN1, RBM47, MED12, USP12, PABPC1L,
FYTTD1, SSH1, FAM102A, ATOSA, ALKBH6, AP1B1, PPP1R3C, RIC1, PRKAA1, PTGFR, KITLG, PTPN1, CRKL, VTA1, BAIAP2L2, ITPR2, MRPL49, CYRIA, BOC, LIMCH1, PABPN1L, CTSV, RHOU, PHF8, DDX1,
RNF146, NSFL1C, PEBP1, ASB6, P4HA2, TWSG1, IGF2R, INPP4A, LRIG3, KDM4A, CRAMP1, RAPGEF2, SNF8, EPB41L1, PITPNB, NBN, P3H2, RAPGEF1, MIR195, ACVR1B, TFB1M, DZIP1, DGKA, GPC1, KIF1B,
COL11A2, PTGES, LHFPL4, ANKRD60, ABCA5, DENND10, TTC31, CALCOCO1, ANK3, SUPT4H1, SLC61A1, WWP2, CARM1, FNBP1, SESTD1, ACSL3, TMEM65, MIF, CRHR1, SNRPA, RNF181, MAP3K2, FBXO17, HYCC1, MBNL3,
ARHGAP29, MIR874, PHEX, EIF3J, MIR326, TRIM23, ANKRD52, TOR3A, RAMP2, ENTPD6, PRPF40A, SLC25A43, PPP6R3, CPEB4, CPLX1, FAM3C, NAALADL2, NPL, UFD1, ITGA9, TPPP, MIEF1, POGZ, RGS1, SDC2,
NAGK, NAA15, CMTM6, LZTFL1, EHHADH, GTPBP2, LOC100512210, AGA, C1orf131, CDK10, TOX4, ATP5MC3, RNF19A, GM2A, UBP1, MINK1, RBM10, PSMB3, UROD, TOP1, MGMT, AGO1, MALT1, STK38, PPP4R3B,
HYCC2, RWDD4, ABR, HBS1L, HDAC5, N4BP1, MIMS2, CPEB3, UGDH, OXSR1, PSMD1, CD44, RNF5, CPEB2, CDK18, MRPS2, FAR1, UROS, SDK1, COMMD4, DXO, FUT8, PCM1, SACK1A, HNF1A,
BACH2, SPNS2, NBR1, PRELID3B, IQCE, HOXA2, BBLN, SENP3, COX4I1, LOC102159861, BTRC, MAP7D1, IPO5, BCAP31, ADAMTSL1, ATL2, ZBTB41, ALOX5, SPATS2L, LRRK2, ZDHHC16, MMP14, AMIGO1, TMX3, VMA12,
MYLIP, VHL, TATDN2, MTMR1, VBP1, ARF5, ZCCHC7, TAL1, ZSCAN29, GUCA2B, CRTAC1, SIAE, MXD4, WDR47, ANXA1, OR51E2, PSME4, TLR5, ATF2, A0A5G2R0J5_PIG, SEC24C, HERC1, ATP2B4, STAT5A, WFDC2,
ZZEF1, COQ2, SPRY2, ZDHHC14, MRPL53, RXRB, KCNN3, ELMO2, EIF3D, CEP295, PRXL2C, ISLR, SEMA4D, PFAS, RAB14, ARHGAP17, SORBS3, HRH4, PCF11, SEC23B, DUOX2, MAL2, MESD, SLC25A27, GZMB,
ATP13A4, TNFSF12, SEMA6D, VWA5B2, TBX3, LDAH, PFKL, ADGRF5, ANKRD13A, ZGPAT, MPZ, NELFCD, ATN1, NFKB1, MAFF, PPP4R3A, USPL1, IFT46, TNPO1, SLC2A4, TMED8, CCDC97, CYBB, RNF149, ARPC5,
CREB5, PTPRE, VPS13D, AOPEP, ZNF142, OPTN, SDC4, EBF3, SOX13, MON1A, SLC2A10, NUDT21, PGM1, MADD, LOC100513517, ZBTB7A, FGR, OAS1, ODR4, RPL13A, MAPKBP1, PCSK6, SPRED1, ssc-miR-455-3p, PFKFB3,
TBC1D9, TEAD4, RMND5A, TMEM248, PAK1, GTF2I, RANGAP1, POLR2C, ADGRL1, RPP30, TNS3, LOC100157955, PPM1B, NOVA2, PLEKHA5, PGM2L1, NAXE, NUCB1, EDEM3, AHNAK2, SLITRK5, GSTM3, CD63, LMAN1, TCP1,
FGD3, TMEM245, ALDH9A1, LOX, NKRF, SBNO1, CPSF3, SND1, FAM76A, SLC30A1, OSR1, POFUT4, NTN5, SSBP1, RTN4R, PAXBP1, CD93, LSM6, LIMK2, PYGO1, CREBRF, SRSF10, ALDH3A2, XKR6, SMAP1,
MRPS21, CRLF1, PTGFRN, IFT172, SAV1, EFCAB14, PDPN, ISG15, KLF3, YIPF2, PLEKHA6, DICER1, PFN1, LCN12, TMEFF2, MINDY1, XRN1, UBXN7, TRANK1, UGP2, RABAC1, PDCD11, CHST15, PUM2, ERG,
TMEM165, BOK, GATA3, PIGO, RADIL, NFYB, NR1I2, GLI1, GHR, SYT12, PHC3, CAB39, SYT1, THOC1, CNOT3, REXO5, RNASE1, B4GALNT1, SLC35A5, TRMT112, PAN3, SFRP5, NUTF2, PPHLN1, KCTD5,
TMEM98, BECN1, ACSL4, SNX30, NRBP1, CLMN, CABCOCO1, SMG7, SEPTIN2, DCUN1D3, DHX15, LOC100523079, SNAI2, OMD, KHDC4, CD79A, BAG2, GMFB, ARMC1, ANTKMT, DMPK, TGFB2, TRPC4AP, CLDN4, TIAL1,
ADAR, DACH1, DPM1, MTMR3, DNAJC1, SLC2A12, A0A287BDP1_PIG, NUAK1, SPON1, PELO, NPPC, LPGAT1, SIPA1L1, ARMCX3, SLC24A3, TMEM131, LYST, PISD, ZNF292, LOC100624086, TMX1, ASPNAT, IARS2, MLXIP, FCGR2B,
LOC100518170, MAGEB18, PRUNE1, KCP, PEPD, RNF170, HAMP, KDM5B, ANKIB1, TSN, RALA, ZMYM2, TEX264, DENND5A, ARHGEF12, CTTNBP2, CD84, PDIA6, FITM2, LOC110257935, TNFRSF18, BTBD1, BICDL1, AGL, POLR2A,
PTPRC, EFHD1, UPTI, EYA3, SPRED2, PEDS1, LOC100523244, SYNGAP1, NBL1, MAP4K4, TMEM131L, PTTG1IP, GSK3A, THBS2, YIPF1, PRR14L, RUFY2, B3GALNT2, SOX17, TSPYL2, TRMT10A, SPAST, CTSA, THAP11, TSPAN14,
CCHCR1, PPARG, HMOX1, TCAF1, ARID1A, RETREG1, RBBP5, SYNE4, TMEM68, RNF103, CCL24, ELF2, ELOB, CLPX, UBA6, STXBP6, PIP5KL1, SYNCRIP, NGFR, EGFR, GALNT10, SUFU, BPNT1, ERC1, GAK,
TASOR, KCTD2, CLCC1, GPAA1, AK4, LRRK1, CNRIP1, LRPAP1, PRAP1, CALHM2, SMAD2, SLC10A7, ANK2, GTF2IRD1, DPP6, POLR3K, SLC9A9, PA2G4, SNTB1, LOC100622780, EDF1, MEGF6, METTL25, CDKN2C, EBF2,
MED6, EPB41L2, MEA1, BCLAF3, TRAPPC8, STT3B, SOS1, SIKE1, SMC3, RBL1, CLDN3, TMEM127, LIPA, COG4, VCAM1, ZBTB39, NPEPL1, QSOX1, ATP5F1E, RPL39, DENND4A, PCDH17, ZNF398, SERTAD3, STX5,
ATP6V0A2, SLC35E3, RAD18, RBM8A, NABP1, HIF1AN, NRARP, UMPS, TAFA3, ANKRD10, PLBD2, XPO7, AKR1B1, ALKBH5, GNAZ, GDAP1L1, PLOD1, PAFAH1B2, ANXA4, HES7, NR1H2, MOSPD2, CSTF3, NAB2, ALCAM,
GNG2, AARS1, LUC7L3, MRPL47, PLA2G7, CELSR1, CCNH, HSPA13, SLC5A9, SLC41A3, LCP1, SLC30A7, GRSF1, ASPN, MRPL14, NXPE3, TRRAP, MME, C1orf198, ZKSCAN1, ANO10, ANKFY1, GALNS, RNF26, KDM6A,
TTYH3, SLC25A17, AP2A1, BRD4, ANKRD44, CSGALNACT2, CLEC2D, ATG2B, TRIM27, MAPK8, ATXN7, BMP7, UHRF2, TVP23C, ZMAT2, ZNF346, LTA, LMO4-2, GATAD1, ARK2C, UBALD1, UBE2Z, IGF2BP2, GSPT1, HADH,
TRUB1, HEBP2, EGLN1, ANOS1-2, CDC42EP4, CDH11, ZBTB6, DCTN5, GRAMD1A, NLRC5, DYNLT3, SMIM15, EPCAM, RPL7, SUSD6, VPS4B, UHMK1, GLIS2, SUPT7L, SDE2, SLC33A2, KMT2C, EP300, ACTR1B, ETS2,
SLC9A8, OSCAR, EIF4E, PLAAT3, RHOT1, SLC30A5, EZH1, METTL24, FKBP7, NIPSNAP3A, SMAD3, UBTD2, APH1B, DNMBP, VEGFA, SEPTIN9, EHD1, GART, TAPBPL, MRRF, SMO, FBXW11, DDX10, PLEKHF1, HYOU1,
FAP, MIR324, DNAJC8, MRPS22, PLEKHO1, LOC100625810, KLHL32, NFS1, ACIN1, HERC4, ALMS1, RBM15, AREL1, HPS3, SQLE, IARS1, MIR23B, SNRPD2, TNFRSF11A, SNAP23, YBX1, PLCE1, INPP5B, SGPP1, KCNK17,
CYB561, PLEKHB2, PDE1A, CNOT7, ECPAS, MIER3, PLEKHA1, EHBP1, SLC22A17, TMED4, ATP9B, EIF2B5, PPAT, GJA5, DLGAP4, LOC100524144, MED9, DLAT, TADA2A, NUP85, PNPLA2, NAPG, PCNX1, SPG7, BABAM2,
PNISR, PSAT1, CLU, ARL6IP1, IRAK1, PSMA3, GUCD1, BTAF1, SLC22A3, PON2, ELOA, PLEKHA8, ADCY1, ZFYVE1, PPP1R15B, HS6ST1, RNF217, TFG, ATE1, BANK1, DCTPP1, TSC22D2, TANC1, FAIM2, TTLL12,
C1QA, TRIM8, TNFRSF12A, CHD8, FAM13A, SLC26A1, SRBD1, PEX1, PLEKHG2, ISM1, FMNL2, TIA1, USP38, ARHGDIB, POPDC2, IL33, RBFOX2, ERH, CHUK, MIR212, ACBD3, LOC100620521, ARNT, SAR1A, NEMP2,
IRAK2, LHPP, COPS4, FAM120A, TBC1D2B, CENPI, CADM1, KHDRBS3, DCTD, CSRP2, AGPAT5, FBXW5, RBM38, PCNA, PPM1L, MRPS6, DLC1, RAC2, LSG1, TNPO3, UCHL3, C16orf58, FBXL19, MED14, ZNF326,
ALG6, NHS, SLC41A2, MED1, DEPDC5, ASAP1, MAN1A2, EMC4, SMARCAD1, NPAS2, SUPV3L1, CYC1, CRAT, HGSNAT, OSTC, ACSL1, ST3GAL2, CYSRT1, NBEAL2, SLC35B4, AP1G1, KDM5C, PYURF, SLC39A14, POLR3A,
GSTA4, RILPL1, TBPL1, ESYT1, TTC9C, CA5B, MNDA, BAG5, TENT5C, MXI1, MUC20, CHMP3, HSD11B1, ZNF664, PREX2, RBM5, LOC100157018, ITGA8, QRICH1, CUTA, ZNF436, OGFOD1, COX7A2, CDCA7L, PIP4K2B,
PSPC1, ATP2C1, C20orf27, IPO9, ERBB4, GINM1, RAB3D, SNX13, ASCC2, IGSF3, AAR2, ZNF280C, KANSL1, DNAJC3, NOP10, TLE4, COL12A1, COG1, TARBP1, WFIKKN2, FAT3, SOCS3, FGD6, VMA21, LAMC3,
EGFL7, ATG7, ARPC1B, RBMS1, ORMDL2, NRSN2, TMBIM1, SLC38A9, RGL1, SARS1, SECISBP2L, SLC49A4, ESYT2, ECHDC1, FARSB, PTPN4, KLHDC10, HAUS6, SLC39A9, ATF3, SNX9, IMMT, SLC35F1, MMS19, ERMAP,
HEY2, WDTC1, LOC100155572, PPP1R15A, HEXD, ZNF385A, OTULINL, CD68, COL22A1, ADAM10, TTLL5, COQ4, ART4, NCK2, PARP4, KDR, DYRK3, ALS2, IFT52, TAMALIN, PCDH15, BAG3, HCN3, AGPAT3, ZNF318,
TBXAS1, PRR13, STAT5B, ABCC9, PITPNA, MIR9-1, PARK7, COG7, SNX1, GNL3L, PKN2, PDE10A, SNX18, STRN, HINT1, NTAQ1, SLC25A38, VEZT, MAGI2, ERGIC1, RC3H2, EIF1AD, CHD4, TP53BP1, SYT11,
ZBTB7C, MIR181A-1, PLCB1, SLC30A2, SKP2, SP1, BUB3, ILDR1, DNM1, TRARG1, STARD3, AMD1, LRCH3, HOPX, ZFAND5, PABPC4, ATP2B3, EIF3I, PHTF2, SKA2, SELP, TCEA1, KCNIP2, TRIM24, SMC4,
ACP1, TUBB4A, RNASET2, ARF6, ATP8B1, PGAP1, VPS35L, BICRAL, ARHGEF6, EP400, MEX3A, EFNB2, TACSTD2, A0A5G2RBJ3_PIG, TOM1L1, BLOC1S2, DESI2, BRD3, VASH2, CCDC149, MYRIP, VWF, VIRMA, IQSEC1, TRAPPC9,
LOC100154042, NELFE, TPR, MAML2, LRRC3C, JTB, RAB22A, EXOSC8, LAMTOR4, CDON, CD2AP, MIR133B, MMP15, ABCG5, B4GAT1, FDFT1, GAB2, TNKS, TSPAN7, ARPC1A, DDX28, BROX, ARFIP1, MITF, FHL2,
HOXB3, KSR1, GRIPAP1, LRR1, ACADVL, LOC100525350, NBEAL1, WARS1, UQCR10, SLC10A3, CRB2, ITIH5, JUP, UBE3B, RIGI, CLK2, HIC2, PDAP1, TMEM268, RTCB, CAPZA1, COPS3, JAM3, HABP4, SLC38A5,
PCSK1N, TSHZ1, FRMD3, SETD5, SRRT, BLTP1, CTBS, NCOA4, MCFD2, H2AC21, PTPRA, PIK3C2B, TRIM33, NDUFA12, ANAPC13, R3HDM1, TP53INP1, NEDD4L, GHITM, TRIT1, SLC26A3, XRN2, DVL1, DTD1, CHMP4A,
NT5DC2, MBTPS2, FHIP2B, NOP53, MED12L, MTSS2, ssc-miR-30a-5p, SH3KBP1, CPPED1, KCNJ2, EXTL3, OAF, JADE2, FZD10, PGAM2, SLC8A2, THSD7A, NPEPPS, EYA1, F1SDC8_PIG, TUT7, PSME1, LRIG1, ABCB10, THSD4
